# Abdominal Pain

Organism: Homo sapiens
Source: Rat Genome Database disease ontology annotations
Evidence codes: EXP inferred from experiment; IAGP association of genotype and phenotype; ISO sequence orthology

Sensation of discomfort, distress, or agony in the abdominal region.

Genes annotated directly (41):
- ABCA4 (ATP binding cassette subfamily A member 4): IAGP from ClinVar PMID:11017087
- ACTG1 (actin gamma 1): IAGP from ClinVar PMID:25741868
- ALG1 (ALG1 chitobiosyldiphosphodolichol beta-mannosyltransferase): IAGP from ClinVar PMID:25741868
- ATP1A3 (ATPase Na+/K+ transporting subunit alpha 3): IAGP from ClinVar PMID:22924536
- CRELD1 (CRELD disulfide isomerase 1): IAGP from ClinVar PMID:25741868
- DEPDC5 (DEP domain containing 5, GATOR1 subcomplex subunit): IAGP from ClinVar PMID:23542697
- DLD (dihydrolipoamide dehydrogenase): IAGP from ClinVar PMID:11186938
- DNASE1L3 (deoxyribonuclease 1L3): IAGP from ClinVar PMID:25741868
- EFEMP1 (EGF-like fibulin extracellular matrix protein 1): IAGP from ClinVar PMID:28492532
- FBN2 (fibrillin 2): IAGP from ClinVar PMID:17576681
- GCK (glucokinase): IAGP from ClinVar PMID:19790256
- GFAP (glial fibrillary acidic protein): IAGP from ClinVar PMID:25741868
- HMBS (hydroxymethylbilane synthase): IAGP from ClinVar; IAGP from ClinVar PMID:25741868
- IFNA2 (interferon alpha 2): EXP from CTD PMID:9234591
- IL21R (interleukin 21 receptor): IAGP from ClinVar PMID:22235133
- KCNA1 (potassium voltage-gated channel subfamily A member 1): IAGP from ClinVar PMID:28492532
- KDM5C (lysine demethylase 5C): IAGP from ClinVar; IAGP from ClinVar PMID:19826449
- LDLR (low density lipoprotein receptor): IAGP from ClinVar PMID:10668928
- LPL (lipoprotein lipase): IAGP from ClinVar
- LRBA (LPS responsive beige-like anchor protein): IAGP from ClinVar PMID:25741868
- MECP2 (methyl-CpG binding protein 2): IAGP from ClinVar PMID:10508514
- MEFV (MEFV innate immunity regulator, pyrin): IAGP from ClinVar PMID:10090880
- MPO (myeloperoxidase): IAGP from ClinVar PMID:15108282
- MSH2 (mutS homolog 2): IAGP from ClinVar PMID:15849733
- MVK (mevalonate kinase): IAGP from ClinVar PMID:16197847
- NLRP3 (NLR family pyrin domain containing 3): IAGP from ClinVar PMID:25741868
- NOD2 (nucleotide binding oligomerization domain containing 2): IAGP from ClinVar PMID:11385576; IAGP from ClinVar PMID:25741868
- NONO (non-POU domain containing octamer binding): IAGP from ClinVar PMID:25741868
- OPLAH (5-oxoprolinase, ATP-hydrolysing): IAGP from ClinVar PMID:25741868
- PALB2 (partner and localizer of BRCA2): IAGP from ClinVar PMID:25741868
- RAF1 (Raf-1 proto-oncogene, serine/threonine kinase): IAGP from ClinVar PMID:17603482
- RBBP5 (RB binding protein 5, histone lysine methyltransferase complex subunit): IAGP from ClinVar PMID:25741868
- RIPK1 (receptor interacting serine/threonine kinase 1): IAGP from ClinVar PMID:25741868
- SCN2A (sodium voltage-gated channel alpha subunit 2): IAGP from ClinVar PMID:25741868
- SLC5A2 (solute carrier family 5 member 2): IAGP from ClinVar PMID:14569097
- SOCS1 (suppressor of cytokine signaling 1): IAGP from ClinVar PMID:25741868
- SPINK1 (serine peptidase inhibitor Kazal type 1): IAGP from ClinVar PMID:10691414
- SPOP (speckle type BTB/POZ protein): IAGP from ClinVar PMID:25741868
- STAG1 (STAG1 cohesin complex component): IAGP from ClinVar
- TRPA1 (transient receptor potential cation channel subfamily A member 1): ISO PMID:24291101
- TUSC3 (tumor suppressor candidate 3): IAGP from ClinVar PMID:28492532

Further genes annotated to more specific terms (1):
CEBPE

Identifier: DOID:9005734
Synonyms: Abdominal Pains; Colicky Pain; Colicky Pains
Parent terms: is a Pain; is a Digestive Signs and Symptoms
Child terms with annotated genes: immunodeficiency 108 (1)
